# pancreatic juice secretion

Organism: Xenopus tropicalis
Source: Gene Ontology annotations
Aspect: biological process
Evidence codes: IBA biological aspect of ancestor

The regulated release of pancreatic juice by the exocrine pancreas into the upper part of the intestine. Pancreatic juice is slightly alkaline and contains numerous enzymes and inactive enzyme precursors including alpha-amylase, chymotrypsinogen, lipase, procarboxypeptidase, proelastase, prophospholipase A2, ribonuclease, and trypsinogen. Its high concentration of bicarbonate ions helps to neutralize the acid from the stomach.

Genes annotated directly (2):
- cel (carboxyl ester lipase, gene 1): involved in, IBA
- cel.2 (carboxyl ester lipase, gene 2): involved in, IBA

Identifier: GO:0030157
Parent terms: is a body fluid secretion; is a digestive system process; is a secretion by tissue
